Disease: primary autosomal recessive microcephaly 29
Species: Mus musculus
Database: Alliance of Genome Resources disease annotations
Description: A primary autosomal recessive microcephaly that is characterized by small head circumference apparent at birth and associated with global developmental delay, impaired intellectual development, speech delay, and behavioral abnormalities and that has material basis in homozygous mutation in the PDCD6IP gene on chromosome 3p22.
Identifier: DOID:0051040
Synonyms: MCPH29
Parent terms: is a autosomal recessive primary microcephaly
Evidence codes: IEA electronic annotation

Associated genes (1):
- Pdcd6ip (programmed cell death 6 interacting protein): implicated via orthology, IEA based on PDCD6IP (Hsa)
